Gene set: PIPERIDINE-4-SULPHONIC ACID
Species: Homo sapiens
Database: Harmonizome dataset DGIdb Drug Targets 2026
Link: https://dgidb.org/results?searchType=drug&searchTerms=PIPERIDINE-4-SULPHONIC ACID
Set type: drug
Association: protein-drug associations by data aggregation and curation
Measurement: association by data aggregation

Genes (9):
GABRR2, GABRR3, GABRR1, GABRA4, GABRA6, GABRA3, GABRA5, GABRA2, GABRA1
